ICHAD syndrome
Homo sapiens, Orphanet rare diseases and associated genes

Identifier: ORPHA:699599
Parent terms: is a Multiple congenital anomalies/dysmorphic syndrome-intellectual disability; is a Rare syndromic genetic deafness; is a Genetic multiple congenital anomalies/dysmorphic syndrome-intellectual disability; is a Syndrome with combined immunodeficiency

Associated genes (1):
- IKZF2 (IKAROS family zinc finger 2): disease-causing germline mutation(s), PMID:37316189
